Organism: Homo sapiens
Source: ChEA3, ARCHS4 co-expression library
Content: the 300 genes whose expression follows the factor's most closely across public RNA-seq samples

Co-expressed genes (300):
ETS1, ATM, GVINP1, TCF7, FYN, RBL2, PTPRC, ZAP70, GNG2, KIF21B, LNPEP, MAP2, IL7R, BCL11B, CAMK4, MAP3K1, IKZF1, RASGRP1, PCNX1, BLTP1, SYNE2, DDX6, HERC1, MACF1, SMCHD1,
CLASP2, ITK, EVL, NLRC3, SLFN5, NCAM1, CD247, NREP, LEF1, CYLD, CYFIP2, PIK3R1, KIDINS220, RUFY3, DDX17, PAG1, CD28, AKNA, TTC3, SNRK, SAA3P, INPP4A, ADGRL3, DCX, NME2,
KAT6A, PGAP1, NLRP1, TNRC6B, APC, CCDC88C, TUBA1A, RORA, ZNF221, AKT3, SPOCK2, FYB1, WIPF1, PHB1, TXNIP, TMC8, PKIA, KIF1B, KMT2C, DOCK10, SSH2, LBH, CXCR4, FCMR, KMT2A,
CD3E, ATP8A1, CDKN1B, APBA2, VPS13C, BCAP31, ADD3, TRIB2, AHCY, GPRIN3, GPR174, MGAT4A, CYTH1, BTN3A1, MYCBP2, AP1M2, ITGA4, ANK2, CEP170, SOX11, RIPOR2, SYT11, SYNE1, DOCK11, SLC25A5,
BCL2, ZBTB37, CLASP1, OXNAD1, SERF2, SUN2, RASA3, AGTPBP1, DPYSL5, P2RY8, ITGAL, CRMP1, SESN3, ZNF292, PRDX1, SLFN12L, MDH2, CDK5R1, ADRM1, MBNL1, PTPN4, EPC1, TUBB2B, UTRN, SMG1,
F11R, STK4, OGA, PPP2R5C, WDR82, GPX4, RESF1, NKTR, HELZ, PDE7A, RASA2, TNKS, DOCK8, MDM4, NIN, TRAF3IP3, CEP85L, TRANK1, AP2S1, PLCL2, CSRNP3, AURKAIP1, MLLT11, CD6, SF3B1,
KDM7A, BRWD1, TCF4, PJA2, RASGRP2, ATP8B2, NOVA1, MAPK8, PA2G4, BIRC6, SLC39A1, RALGAPA1, GSTA4, SEPTIN3, SNRPB, RAPGEF6, SLC35E2B, USP34, KLF7, S100A11, BAIAP2L1, NANS, EIF6, TRIM2, DCHS1,
ANKRD44, HIVEP2, VPS13B, FZD3, NLRC5, IL16, MRPL12, ANKRD12, NUDC, CLIC1, ST8SIA2, TBC1D10C, CREB1, PIK3IP1, NECTIN2, EPB41, RBFOX2, ALDOA, ARHGEF1, BACH2, FCF1P3, PARP8, CCSER2, RBM33, CYC1,
RBM5, TCF12, NME1, TUT4, PTPRD, PRELID1, PDE3B, TRABD2A, PPIF, MAML2, PRDX6, COX6A1, TALDO1, VCAN, NCOA1, CNOT6L, QKI, FRYL, CHMP7, DPYSL3, SETD2, DCLK1, RPL8, SYNRG, INA,
TMEM141, AKAP11, CDC14A, XRN1, KDM3A, ZBTB18, POLR2E, MARF1, SPATA13, ATP5MF, DCLK2, KAT2B, PIK3CD, TUFM, TOMM6, TXN, TRIP6, FAT3, GSTO1, GIMAP6, POLR2L, CREBBP, MLLT10, MTMR9, ARHGAP21,
KLF13, OSBPL8, RCAN3, NBEA, MGST1, SCN3A, EIF5A, ZNF704, KANSL1, CD63, RSBN1, ACAP1, DICER1, NHP2, ABI2, SPINT1, TMEM131L, MAP1B, KIAA0408, ATP11B, PPM1L, TIMM13, TAOK1, ARAP2, BICRAL,
MRPL51, CD5, AUTS2, SETX, CACNA2D1, FUT9, ERBIN, PPP1R16B, REV3L, ARHGAP30, TIA1, CARD11, SPG11, SATB1, FTL, MYDGF, DDX5, RHOC, PCBD1, DENND11, RFX7, DMTF1, LRRC59, NSG2, TMOD2

Transcription factor: KLF12 (KLF transcription factor 12)
